LEUCOVORIN
Homo sapiens, Enrichr library DGIdb Drug Targets 2024

Set type: protein targets of a drug or compound
Resource: https://dgidb.org/

Genes (32):
ABCC1, ABCC2, ABCC4, ABCC5, ABCG1, ABCG2, ATM, BAX, BRAF, CSPG4, DPYD, FASTKD3, FGFR2, GATA3, KLC1, KRAS, MAP2K1, MSH6, MTRR, NOS3, NRAS, PDGFRB, PIK3CA, RALBP1, RGS5,
RUNX3, SELE, SHMT1, SLC19A1, TYMS, UMPS, XRCC3
